Perinatal Death
Homo sapiens, Rat Genome Database disease ontology annotations

The death of a FETUS of GESTATIONAL AGE 28 weeks or more, or the death of a live-born INFANT less than 28 days of age.

Identifier: DOID:9008539
Synonyms: neonatal death; Neonatal Deaths; perinatal deaths
Parent terms: is a Death; is a Pregnancy Complications
Evidence codes: EXP inferred from experiment; IAGP association of genotype and phenotype; ISO sequence orthology

Genes annotated directly (17):
- FBN2 (fibrillin 2): IAGP from ClinVar
- FAM20C (FAM20C golgi associated secretory pathway kinase): IAGP from ClinVar
- RAB3GAP2 (RAB3 GTPase activating non-catalytic protein subunit 2): IAGP from ClinVar PMID:25741868
- FANCD2 (FA complementation group D2): ISO PMID:12893777
- SGPL1 (sphingosine-1-phosphate lyase 1): IAGP from ClinVar PMID:25741868
- CNOT1 (CCR4-NOT transcription complex subunit 1): IAGP from ClinVar PMID:25741868
- WDR81 (WD repeat domain 81): IAGP from ClinVar PMID:25741868
- LAMC3 (laminin subunit gamma 3): IAGP from ClinVar PMID:25741868
- EDNRB (endothelin receptor type B): ISO PMID:8570650
- KCNMA1 (potassium calcium-activated channel subfamily M alpha 1): EXP from CTD PMID:28242822
- ALG8 (ALG8 alpha-1,3-glucosyltransferase): IAGP from ClinVar PMID:19862844
- ZFPM2 (zinc finger protein, FOG family member 2): ISO PMID:25196150
- SPDL1 (spindle apparatus coiled-coil protein 1): IAGP from ClinVar
- ACADM (acyl-CoA dehydrogenase medium chain): IAGP from ClinVar PMID:23842438
- C2CD3 (C2 domain containing 3 centriole elongation regulator): IAGP from ClinVar PMID:25741868
- PLVAP (plasmalemma vesicle associated protein): IAGP from ClinVar PMID:25741868
- INSR (insulin receptor): IAGP from ClinVar PMID:25741868
